# NEUROBLASTOMA, SUSCEPTIBILITY TO

Organism: Homo sapiens
Source: DisGeNET, all sources
Class: Finding

Score 0.1 to 0.3 (11):
ALK, FGFR1, MYC, MYCN, PIK3CA, PTPN11, SMARCA4, TP53, MYCNOS, KIF1B, CASC11

UMLS: C2749484
